Stüve-Wiedemann syndrome
Homo sapiens, Orphanet rare diseases and associated genes

Stüve-Wiedemann syndrome (SWS) is a rare autosomal recessive congenital primary skeletal dysplasia, characterized by small stature, bowing of the long bones, camptodactyly, hyperthermic episodes, respiratory distress/apneic episodes and feeding difficulties that usually lead to early mortality.

Identifier: ORPHA:3206
Parent terms: is a Campomelic dysplasia and related disorders

Associated genes (1):
- LIFR (LIF receptor subunit alpha): disease-causing germline mutation(s) (loss of function), PMID:24618404
